Organism: Macaca mulatta
Source: Gene Ontology annotations
Aspect: biological process
Evidence codes: IEA electronic annotation

Genes annotated directly (1):
- ITPA (inosine triphosphatase): involved in, IEA

Further genes annotated to more specific terms (6):
- A0A5F7ZFW5
- SAMHD1 (SAM and HD domain containing deoxynucleoside triphosphate triphosphohydrolase 1)
- NUDT15 (nudix hydrolase 15)
- DUT (deoxyuridine triphosphatase)
- A0A5F7ZE21
- DCTPP1 (dCTP pyrophosphatase 1)

GO term: deoxyribonucleoside triphosphate catabolic process
The chemical reactions and pathways resulting in the breakdown of a deoxyribonucleoside triphosphate, a compound consisting of a nucleobase linked to a deoxyribose sugar esterified with triphosphate on the sugar.
Identifier: GO:0009204
Synonyms: deoxyribonucleoside triphosphate breakdown; deoxyribonucleoside triphosphate catabolism; deoxyribonucleoside triphosphate degradation
Parent terms: is a nucleotide catabolic process; is a deoxyribonucleoside triphosphate metabolic process; is a deoxyribose phosphate catabolic process
Child terms with annotated genes: dGTP catabolic process (2); dCTP catabolic process (1); dATP catabolic process (1); dUTP catabolic process (3)
